intestinal type G enteroendocrine cell differentiation
Mus musculus, Gene Ontology annotations

The process in which relatively unspecialized cells acquire specialized structural and/or functional features of an intestinal type G enteroendocrine cell. Intestinal type G enteroendocrine cells are found in the stomach and duodenum and are responsible for the secretion of gastrin and enkephalin.

Identifier: GO:7770021
Parent terms: is a enteroendocrine cell differentiation; is a neuroendocrine cell differentiation
Aspect: biological process
Evidence codes: IEA electronic annotation; IMP mutant phenotype; ISO sequence orthology

Genes annotated directly (1):
- Arx (aristaless related homeobox): involved in, IMP PMID:22387004; IMP PMID:22570716; IEA; ISO
